Valspodar
Homo sapiens, DSigDB

Evidence: text mining of abstracts

Genes named with it (1):
- CDT1 (chromatin licensing and DNA replication factor 1): PMID 22283648, 19903013, 21737631, 21737631, 22361031, 22361031
